# AZD5438

Organism: Homo sapiens
Source: DSigDB
Evidence: kinase inhibitor profiling, LINCS panel

Targets (156):
- AAK1: 3.8% of control activity at 10uM
- ABL1 (ABL proto-oncogene 1, non-receptor tyrosine kinase): 12.0% of control activity at 10uM; 2.4% of control activity at 10uM; 5.2% of control activity at 10uM; 1.0% of control activity at 10uM
- ACVR1: 3.0% of control activity at 10uM
- ANKK1: 12.0% of control activity at 10uM
- AURKA: 0.3% of control activity at 10uM
- AURKB: 5.2% of control activity at 10uM
- AURKC: 3.6% of control activity at 10uM
- AXL: 14.0% of control activity at 10uM
- BMP2K: 0.3% of control activity at 10uM
- BMPR1B (bone morphogenetic protein receptor type 1B): 0.2% of control activity at 10uM
- BMPR2: 0.2% of control activity at 10uM
- BUB1: 0.3% of control activity at 10uM
- CAMKK2: 9.9% of control activity at 10uM
- CDK11A: 11.0% of control activity at 10uM
- CDK11B: 11.0% of control activity at 10uM
- CDK13: 13.0% of control activity at 10uM
- CDK14: 3.4% of control activity at 10uM
- CDK15: 5.2% of control activity at 10uM
- CDK16 (cyclin dependent kinase 16): 0.0% of control activity at 10uM
- CDK17: 0.3% of control activity at 10uM
- CDK18: 1.2% of control activity at 10uM
- CDK2 (cyclin dependent kinase 2): 0.1% of control activity at 10uM
- CDK3: 0.3% of control activity at 10uM
- CDK4: 0.4% of control activity at 10uM; 0.1% of control activity at 10uM
- CDK5: 0.8% of control activity at 10uM
- CDK7: 0.0% of control activity at 10uM
- CDK9: 1.7% of control activity at 10uM
- CDKL1: 2.3% of control activity at 10uM
- CDKL2: 0.2% of control activity at 10uM
- CDKL3: 0.6% of control activity at 10uM
- CDKL5: 1.4% of control activity at 10uM
- CHUK (component of inhibitor of nuclear factor kappa B kinase complex): 0.3% of control activity at 10uM
- CILK1: 0.9% of control activity at 10uM
- CIT: 3.0% of control activity at 10uM
- CLK1: 2.0% of control activity at 10uM
- CLK2: 1.4% of control activity at 10uM
- CLK3: 3.5% of control activity at 10uM
- CLK4: 1.9% of control activity at 10uM
- CSF1R: 0.3% of control activity at 10uM
- CSNK1A1: 0.9% of control activity at 10uM
- CSNK1A1L: 0.2% of control activity at 10uM
- CSNK1D: 0.4% of control activity at 10uM
- CSNK1E: 0.1% of control activity at 10uM
- CSNK1G2: 0.5% of control activity at 10uM
- CSNK1G3 (casein kinase 1 gamma 3): 4.5% of control activity at 10uM
- CSNK2A1: 0.6% of control activity at 10uM
- CSNK2A2: 0.1% of control activity at 10uM
- DCLK3 (doublecortin like kinase 3): 2.4% of control activity at 10uM
- DDR1: 7.0% of control activity at 10uM
- DDR2: 15.0% of control activity at 10uM
- DSTYK: 3.3% of control activity at 10uM
- DYRK1A: 3.6% of control activity at 10uM
- DYRK1B: 2.2% of control activity at 10uM
- DYRK2: 4.0% of control activity at 10uM
- EIF2AK2: 12.0% of control activity at 10uM
- EPHA3: 6.4% of control activity at 10uM
- EPHB6: 0.4% of control activity at 10uM
- FLT3: 1.8% of control activity at 10uM; 2.7% of control activity at 10uM; 15.0% of control activity at 10uM
- GAK: 5.2% of control activity at 10uM
- GRK4: 1.4% of control activity at 10uM
- GSK3A: 0.3% of control activity at 10uM
- GSK3B: 0.2% of control activity at 10uM
- HASPIN: 4.8% of control activity at 10uM
- HIPK1: 1.6% of control activity at 10uM
- HIPK2: 1.9% of control activity at 10uM
- HIPK3: 2.0% of control activity at 10uM
- HIPK4: 9.5% of control activity at 10uM
- IKBKB: 2.1% of control activity at 10uM
- INSR: 15.0% of control activity at 10uM
- IRAK1: 0.3% of control activity at 10uM
- IRAK3: 4.7% of control activity at 10uM
- JAK1: 0.1% of control activity at 10uM
- JAK2 (Janus kinase 2): 0.0% of control activity at 10uM
- JAK3: 0.0% of control activity at 10uM
- KIT: 8.1% of control activity at 10uM; 7.4% of control activity at 10uM; 2.8% of control activity at 10uM; 13.0% of control activity at 10uM
- LRRK2: 0.6% of control activity at 10uM; 2.2% of control activity at 10uM
- MAK: 0.7% of control activity at 10uM
- MAP2K1: 14.0% of control activity at 10uM
- MAP2K2: 15.0% of control activity at 10uM
- MAP2K3: 1.0% of control activity at 10uM
- MAP2K4: 0.1% of control activity at 10uM
- MAP2K5: 1.6% of control activity at 10uM
- MAP2K6: 0.3% of control activity at 10uM
- MAP3K11 (mitogen-activated protein kinase kinase kinase 11): 8.0% of control activity at 10uM
- MAP3K14: 5.3% of control activity at 10uM
- MAP3K19: 0.0% of control activity at 10uM
- MAP3K2: 2.2% of control activity at 10uM
- MAP3K3: 2.0% of control activity at 10uM
- MAP3K7: 1.6% of control activity at 10uM
- MAP3K9: 2.0% of control activity at 10uM
- MAP4K2: 3.4% of control activity at 10uM
- MAP4K3: 6.6% of control activity at 10uM
- MAP4K4: 15.0% of control activity at 10uM
- MAPK10: 0.0% of control activity at 10uM
- MAPK13: 1.6% of control activity at 10uM
- MAPK15: 0.0% of control activity at 10uM
- MAPK7: 0.5% of control activity at 10uM
- MAPK8: 0.0% of control activity at 10uM
- MAPK9: 0.0% of control activity at 10uM
- MARK2: 14.0% of control activity at 10uM
- MERTK: 7.6% of control activity at 10uM
- MET: 1.4% of control activity at 10uM; 14.0% of control activity at 10uM; 13.0% of control activity at 10uM
- MINK1: 6.9% of control activity at 10uM
- MTOR: 0.2% of control activity at 10uM
- MYLK: 2.9% of control activity at 10uM
- MYLK4: 6.7% of control activity at 10uM
- NEK10: 2.2% of control activity at 10uM
- NEK7: 14.0% of control activity at 10uM
- NTRK2: 7.2% of control activity at 10uM
- NUAK1: 4.0% of control activity at 10uM
- NUAK2: 1.8% of control activity at 10uM
- PAK3: 11.0% of control activity at 10uM
- PDGFRB: 1.8% of control activity at 10uM
- PI4KB: 1.1% of control activity at 10uM
- PIK3CA: 7.0% of control activity at 10uM; 9.3% of control activity at 10uM
- PIK3CG: 0.2% of control activity at 10uM
- PIP4K2B: 7.9% of control activity at 10uM
- PIP4K2C: 3.6% of control activity at 10uM
- PIP5K1A: 6.2% of control activity at 10uM
- PKN2: 4.6% of control activity at 10uM
- PLK4: 0.6% of control activity at 10uM
- PRKCD: 8.4% of control activity at 10uM
- PRKD1: 2.0% of control activity at 10uM
- PRKD2: 10.0% of control activity at 10uM
- PRKD3: 12.0% of control activity at 10uM
- RIOK1: 5.4% of control activity at 10uM
- RIOK2: 3.4% of control activity at 10uM
- RIOK3: 13.0% of control activity at 10uM
- RIPK1: 2.4% of control activity at 10uM
- RIPK4: 2.2% of control activity at 10uM
- ROCK1: 9.6% of control activity at 10uM
- ROCK2 (Rho associated coiled-coil containing protein kinase 2): 5.0% of control activity at 10uM
- SGK1: 8.2% of control activity at 10uM
- SLK: 11.0% of control activity at 10uM
- SRPK3: 5.8% of control activity at 10uM
- STK16: 0.2% of control activity at 10uM
- STK17A: 0.1% of control activity at 10uM
- STK17B: 0.0% of control activity at 10uM
- STK24: 6.5% of control activity at 10uM
- STK25 (serine/threonine kinase 25): 7.4% of control activity at 10uM
- STK26: 9.4% of control activity at 10uM
- STK3: 0.3% of control activity at 10uM
- STK35: 15.0% of control activity at 10uM
- STK36: 2.5% of control activity at 10uM
- SYK: 15.0% of control activity at 10uM
- TAOK1: 0.8% of control activity at 10uM
- TAOK2: 11.0% of control activity at 10uM
- TAOK3: 2.4% of control activity at 10uM
- TBK1: 12.0% of control activity at 10uM
- TGFBR2 (transforming growth factor beta receptor 2): 1.2% of control activity at 10uM
- TLK1: 0.3% of control activity at 10uM
- TLK2: 0.2% of control activity at 10uM
- TNIK (TRAF2 and NCK interacting kinase): 5.8% of control activity at 10uM
- TTK: 3.8% of control activity at 10uM
- TYK2: 2.4% of control activity at 10uM; 0.0% of control activity at 10uM
- ULK3: 5.3% of control activity at 10uM
